stigma, flower
Oryza sativa, Plant Cell Marker DataBase

Plant Ontology: PO:0009073
Tissue: flower

Markers, bulk rna-seq evidence (93):
LOC107275249 LOC107275938 LOC107278609 LOC4323911 LOC4324167 LOC4324770 LOC4324909 LOC4325150 LOC4325263 LOC4325449 LOC4325861 LOC4326577 LOC4327407 LOC4327546 LOC4327615 LOC4327747 LOC4329175 LOC4330049 LOC4330241 LOC4330362 LOC4330407 LOC4331391 LOC4331939 LOC4332570 LOC4332734
LOC4332743 LOC4332763 LOC4332919 LOC4333144 LOC4333305 LOC4333399 LOC4333648 LOC4334186 LOC4334765 LOC4335100 LOC4335222 LOC4335348 LOC4335589 LOC4336071 LOC4336728 LOC4337484 LOC4337528 LOC4337714 LOC4337748 LOC4338403 LOC4338509 LOC4339396 LOC4339836 LOC4340000 LOC4340726
LOC4340933 LOC4340980 LOC4341407 LOC4341458 LOC4341718 LOC4341861 LOC4341935 LOC4342445 LOC4342667 LOC4343352 LOC4343353 LOC4343549 LOC4343699 LOC4344001 LOC4344636 LOC4344637 LOC4344897 LOC4344960 LOC4345978 LOC4346088 LOC4346121 LOC4347559 LOC4348112 LOC4348258 LOC4348304
LOC4349226 LOC4349982 LOC4350288 LOC4351459 LOC4351945 LOC4352537 LOC9266253 LOC9267092 LOC9268658 LOC9272126 LOC_Os12g37320 Os02g0803900 Os07g0465400 Os09g0339300 Os11g0570700 OsSCP43 OsSLPP1 SIT3

Markers, experimental evidence (5):
- LOC4352785 (protein kinase PINOID-like): PMID 30918083, 30926655
- LOC4342859 (metal transporter Nramp5-like): PMID 31289958
- LOC_Os01g05790: PMID 30675653
- LOC_Os06g36010: PMID 30675653
- LOC_Os01g46850: PMID 30675653
